# RNA 5'-cap (guanine-N7)-methylation

Organism: Gallus gallus
Source: Gene Ontology annotations
Aspect: biological process
Evidence codes: IEA electronic annotation

The process whereby a guanine in 5-cap is methylated at the N7 position of guanine.

Genes annotated directly (2):
- RAMAC (RNA guanine-7 methyltransferase activating subunit): involved in, IEA
- RNMT (RNA guanine-7 methyltransferase): involved in, IEA

Identifier: GO:0106005
Parent terms: is a RNA (guanine-N7)-methylation; part of 7-methylguanosine RNA capping
